NCI-H1694
Homo sapiens, Harmonizome dataset Sanger Dependency Map Cancer Cell Line Proteomics

cell line derived from Small Cell Lung Carcinoma Metastasis (Cell Model Passports, SIDM00741)

Link: https://cellmodelpassports.sanger.ac.uk/passports/SIDM00741
Set type: cell line
Association: gene-cell line associations by differential expression of genes across cell lines
Measurement: protein expression by mass spectrometry

Higher abundance (99):
AHNAK2, ALPK3, ALYREF, ARMC8, ARPP19, ASB7, ATP6V1D, ATRX, ATXN3, BICD2, BOD1L1, C12orf57, C19orf47, C1orf198, CBLB, CBX1, CDK2AP1, CENPV, CHAMP1, CHD3, CIRBP, CLIP1, DHX29, DNAJC21, DOCK9,
DSTYK, ENO2, FHOD1, FMR1, FNBP4, FOXK2, GATAD2B, GLCCI1, GPATCH8, GPRIN1, GSTZ1, HMG20A, IRGQ, KIF4A, KLC1, KLF16, MAX, MEAF6, MED15, MFN2, MPPE1, MTA1, NEDD1, NFIA, NONO,
NRF1, NUP85, PABPC3, PABPC4, PAX6, PCYT1B, PHC1, PIP4K2B, PMF1, PNO1, POLB, POLR1A, PPM1A, PPP4R2, PQBP1, PTBP2, PTPRK, PUM2, RABGGTA, RABGGTB, RBM22, RBM33, RBMX2, RMI1, RNF113A,
RNF2, RYR1, SAMD1, SCAF4, SCFD2, SDE2, SNCB, STXBP1, SYNPO2, TAF5, TEX11, TIA1, TONSL, TP53I11, TRIM24, TRIT1, UBR7, UBTF, VRK1, YLPM1, ZNF101, ZNF428, ZNF512, ZNRF2

Lower abundance (99):
- STX4 (syntaxin 4)
- RAB11B (RAB11B, member RAS oncogene family)
- FNTA (farnesyltransferase, CAAX box, subunit alpha)
- BAIAP2L1 (BAR/IMD domain containing adaptor protein 2 like 1)
- YIPF4 (Yip1 domain family member 4)
- TMEM11 (transmembrane protein 11)
- MRPS17 (mitochondrial ribosomal protein S17)
- MBNL1 (muscleblind like splicing regulator 1)
- SMG6 (SMG6 nonsense mediated mRNA decay factor)
- RAB21 (RAB21, member RAS oncogene family)
- AP1G1 (adaptor related protein complex 1 subunit gamma 1)
- SLC25A29 (solute carrier family 25 member 29)
- STX7 (syntaxin 7)
- RPL36 (ribosomal protein L36)
- CTBP2 (C-terminal binding protein 2)
- METTL16 (methyltransferase 16, RNA N6-adenosine)
- NSRP1 (nuclear speckle splicing regulatory protein 1)
- C11orf98 (chromosome 11 open reading frame 98)
- MYT1L (myelin transcription factor 1 like)
- RPL17 (ribosomal protein L17)
- PLIN3 (perilipin 3)
- RCL1 (RNA terminal phosphate cyclase like 1)
- TACO1 (translational activator of cytochrome c oxidase I)
- ADK (adenosine kinase)
- TSC2 (TSC complex subunit 2)
- RPS6 (ribosomal protein S6)
- RPL4 (ribosomal protein L4)
- RPL14 (ribosomal protein L14)
- RRP8 (ribosomal RNA processing 8)
- ISCU (iron-sulfur cluster assembly enzyme)
- RAB8A (RAB8A, member RAS oncogene family)
- ATP2B2 (ATPase plasma membrane Ca2+ transporting 2)
- RPL35 (ribosomal protein L35)
- SYPL1 (synaptophysin like 1)
- MSTO1 (misato mitochondrial distribution and morphology regulator 1)
- POLR3C (RNA polymerase III subunit C)
- ATP1A1 (ATPase Na+/K+ transporting subunit alpha 1)
- SCAMP2 (secretory carrier membrane protein 2)
- FOXP1 (forkhead box P1)
- STEAP3 (STEAP3 metalloreductase)
- IDH3B (isocitrate dehydrogenase (NAD(+)) 3 non-catalytic subunit beta)
- WDR5 (WD repeat domain 5)
- SIDT1 (SID1 transmembrane family member 1)
- RPL23 (ribosomal protein L23)
- DIMT1 (DIM1 rRNA methyltransferase and ribosome maturation factor)
- DHTKD1 (dehydrogenase E1 and transketolase domain containing 1)
- LMAN2 (lectin, mannose binding 2)
- PITRM1 (pitrilysin metallopeptidase 1)
- LOC100129924
- BRINP1 (BMP/retinoic acid inducible neural specific 1)
- RCC1 (regulator of chromosome condensation 1)
- SCLY (selenocysteine lyase)
- TRIM25 (tripartite motif containing 25)
- AIMP2 (aminoacyl tRNA synthetase complex interacting multifunctional protein 2)
- NAAA (N-acylethanolamine acid amidase)
- NOL7 (nucleolar protein 7)
- SIPA1 (signal-induced proliferation-associated 1)
- NYX (nyctalopin)
- CCDC117 (coiled-coil domain containing 117)
- MRPS27 (mitochondrial ribosomal protein S27)
- MRPL47 (mitochondrial ribosomal protein L47)
- MRRF (mitochondrial ribosome recycling factor)
- GNL3 (G protein nucleolar 3)
- RPL18 (ribosomal protein L18)
- MAP3K7 (mitogen-activated protein kinase kinase kinase 7)
- SEZ6 (seizure related 6 homolog)
- GSTP1 (glutathione S-transferase pi 1)
- C2CD2 (C2 calcium dependent domain containing 2)
- SLC25A22 (solute carrier family 25 member 22)
- CAPN2 (calpain 2)
- MYL11 (myosin light chain 11)
- HEMK2 (HemK methyltransferase 2, ETF1 glutamine and histone H4 lysine)
- CCDC90B (coiled-coil domain containing 90B)
- ARPC3 (actin related protein 2/3 complex subunit 3)
- SEH1L (SEH1 like nucleoporin)
- SLC44A1 (solute carrier family 44 member 1)
- EXOSC8 (exosome component 8)
- PMPCA (peptidase, mitochondrial processing subunit alpha)
- SORBS3 (sorbin and SH3 domain containing 3)
- LAMTOR3 (late endosomal/lysosomal adaptor, MAPK and MTOR activator 3)
- MRPS7 (mitochondrial ribosomal protein S7)
- CMBL (carboxymethylenebutenolidase homolog)
- MRPL54 (mitochondrial ribosomal protein L54)
- IDH3A (isocitrate dehydrogenase (NAD(+)) 3 catalytic subunit alpha)
- RWDD3 (RWD domain containing 3)
- EPS8 (EGFR pathway substrate 8, signaling adaptor)
- DDX3Y (DEAD-box helicase 3 Y-linked)
- SEC11A (SEC11 homolog A, signal peptidase complex subunit)
- SLC7A5 (solute carrier family 7 member 5)
- PTGES2 (prostaglandin E synthase 2)
- ETFA (electron transfer flavoprotein subunit alpha)
- DDOST (dolichyl-diphosphooligosaccharide--protein glycosyltransferase non-catalytic subunit)
- ASL (argininosuccinate lyase)
- COA6 (cytochrome c oxidase assembly factor 6)
- ACAA1 (acetyl-CoA acyltransferase 1)
- PSMD6 (proteasome 26S subunit, non-ATPase 6)
- SLC25A1 (solute carrier family 25 member 1)
- CDC42 (cell division cycle 42)
- CTR9 (CTR9 component of Paf1/RNA polymerase II complex)
